Organism: Homo sapiens
Source: Alliance of Genome Resources disease annotations
Evidence codes: IAGP association of genotype and phenotype; IEA electronic annotation

Associated genes (1):
- PLEKHM1 (pleckstrin homology and RUN domain containing M1): implicated, IAGP | implicated via orthology, IEA based on Plekhm1 (Mmu)

Disease: autosomal recessive osteopetrosis 6
An osteopetrosis characterized by autosomal recessive inheritance of that has material basis in mutation in the PLEKHM1 gene on chromosome 17q21.31.
Identifier: DOID:0110945
Synonyms: OPTB6; Osteopetrosis, Autosomal Recessive, Intermediate Form
Parent terms: is a autosomal recessive disease; is a osteopetrosis
